nuclear mRNA surveillance
Saccharomyces cerevisiae S288C, Gene Ontology annotations

A process that identifies and degrades defective or aberrant mRNAs within the nucleus.

Identifier: GO:0071028
Synonyms: nuclear aberrant mRNA catabolic process; nuclear mRNA quality control
Parent terms: is a nuclear-transcribed mRNA catabolic process; is a nuclear RNA surveillance
Child terms with annotated genes: nuclear mRNA surveillance of meiosis-specific transcripts (1); nuclear mRNA surveillance of spliceosomal pre-mRNA splicing (1); nuclear mRNA surveillance of mRNA 3'-end processing (6); nuclear mRNA surveillance of mRNP export (1)
Aspect: biological process
Evidence codes: IBA biological aspect of ancestor; IEA electronic annotation; IGI genetic interaction; IMP mutant phenotype

Genes annotated directly (17):
- SKI6 (exosome non-catalytic core subunit SKI6): involved in, IGI with PRP2 PMID:11030620; IMP PMID:11030620; IBA; IEA
- MTR4 (ATP-dependent RNA helicase MTR4): involved in, IGI with NUP159 PMID:11586364
- PRP18 (mRNA splicing protein PRP18): involved in, IGI with MLP1 PMID:14718167; IMP PMID:14718167
- RRP4 (exosome non-catalytic core subunit RRP4): involved in, IGI with NUP159 PMID:11586364; IEA
- SAC3 (Sac3p): involved in, IMP PMID:18003937
- NAB3 (Nab3p): involved in, IMP PMID:21113025
- HRB1 (mRNA-binding protein): involved in, IMP PMID:24452287; IBA; IEA
- THP1 (Thp1p): involved in, IMP PMID:18003937
- NRD1 (Nrd1 complex RNA-binding subunit): involved in, IMP PMID:21113025
- DIS3 (exosome catalytic subunit DIS3): involved in, IMP PMID:11030620; IEA
- GBP2 (single-stranded telomeric DNA-binding/mRNA-binding protein): involved in, IMP PMID:24452287; IBA; IEA
- MTR3 (exosome non-catalytic core subunit MTR3): involved in, IMP PMID:11030620; IBA
- LRP1 (Lrp1p): involved in, IMP PMID:16652390; IGI with MFT1 PMID:17410208
- SUS1 (Sus1p): involved in, IMP PMID:18003937
- RRP6 (exosome nuclease subunit RRP6): involved in, IGI with RIP1 PMID:11586364; IGI with NUP159 PMID:11586364; IGI with PAP1 PMID:11586364; IGI with HPR1 PMID:12417728; 7 more
- MLP1 (Mlp1p): involved in, IGI with PRP18 PMID:14718167; IMP PMID:14718167
- RAT1 (ssRNA exonuclease RAT1): involved in, IGI with PRP2 PMID:11030620; IMP PMID:11030620; IMP (has input HXK1) PMID:27124216

Genes annotated directly: involved in, IBA (8):
MRD1, RNP1, RRP42, RRP43, RRP45, RRP46, RRT5, SBP1

Further genes annotated to more specific terms (6):
- SGN1 (Sgn1p)
- AIR2 (TRAMP complex RNA-binding subunit)
- AIR1 (TRAMP complex RNA-binding subunit)
- MPP6 (Mpp6p)
- SWT1 (mRNA-processing endoribonuclease)
- PAP2 (non-canonical poly(A) polymerase PAP2)
